# TTK (TTK protein kinase)

Organism: Homo sapiens
Source: KEA3, GTEx.coexp library
Content: genes co-expressed with the kinase across GTEx samples

Co-expressed genes (300):
CEP152, IQGAP3, PRR11, KIF18A, ZPBP2, PBK, TUBB4B, CEP72, HROB, NUP62, RUVBL2, CPSF3, KHSRP, C4orf46, FEN1, CCNB1, ESCO2, NUSAP1, UBE2T, ORC1, KDM1A, PTTG1, RFC4, UBE2N, NCAPG,
LRRIQ3, RCC1, KIF18B, DSN1, DNMT1, CDCA2, DBF4B, E2F7, DTL, DNAH8, AURKA, ZNF367, CNOT10, CENPM, CDK1, MTFR2, GMPS, MIS18A, DMC1, ARHGAP11A, INTS7, EID3, EZH2, PRIM1, MSL3B,
DIAPH3, ITPRIPL1, PCLAF, CDCA8, CCNE1, CNOT1, RRM2, SPESP1, SPA17, HSF5, BRCA1, GINS2, TEX30, CENPA, WDHD1, TUBG1, MAD2L1, NEK2, MCM6, MCM4, HJURP, CCNA2, KIF20A, MND1, NUP188,
ERCC6L, EFCAB11, CDKN3, CHEK1, GTSE1, BRIP1, HORMAD1, LYAR, MCM8, STRBP, CKS2, OIP5, CENPU, CENPS, TEDC2, ZBTB32, SPDL1, TRIP13, ECT2, KNTC1, PSMG1, BIRC5, SMC3, JPT1, CUL3,
RAN, MED26, C11orf65, SPATA3-AS1, FOXM1, DLGAP5, CCDC18, PSMA8, CIP2A, RNF32, ORC6, WDR53, PCNA, PLK1, UBE2S, HMMR, FBXO43, FANCD2, CDC20, KIF2C, SPC25, CCNB2, POLE2, GINS4, SHCBP1,
SGO2, HYLS1, SLBP, RFWD3, KDM5B, KIF23, MKI67, NDC80, SPC24, CEP76, PPM1G, EXOSC9, MRGBP, EME1, CFAP20DC, NCAPH, RAD54L, TMPO-AS1, GINS1, SUV39H2, MCM2, RIBC2, CDC25A, ZWINT, NEIL3,
KIF4A, STAG3, ALYREF, TESMIN, BORA, CDCA5, TROAP, RNASEH2A, DDIAS, UTP18, NSD2, C3orf38, SKA1, KPNB1, KPNA2, ASPM, RPL26L1, TFAM, IGF2BP1, PLK4, TRIP12, CENPW, RAD51, CKAP2L, TPX2,
PRC1, FANCI, RAD51AP1, KIF20B, CHAF1A, XRCC2, CSE1L, TRAIP, NCAPD2, RAE1, VRK1, HAUS6, SBNO1, SMC6, ATAD2, CCDC138, TIPIN, KDM4D, POLQ, HSF2BP, SGO1, KNL1, CENPF, KIF11, SMC2,
IPO5, RMI2, YBX1, CCDC15, HELLS, KIF24, DDX39A, CKAP2, CLSPN, DEPDC1, TPTE2, CDC45, CDC6, KIFC1, NUDT1, ACTL6A, CCDC150, SASS6, GSTCD, DOT1L, VCF1, HASPIN, CSNK1G1, TOPBP1, MSH5,
CDCA3, PKMYT1, SLC9B1, SENP1, FIRRM, FANCM, SYCE2, GEN1, CENPE, PSMC3IP, CETN3, CDC25C, BRCA2, EXO1, NCAPG2, RNF138, MELK, SMC4, RALGPS2, CEP55, ZNF473, COIL, ISG20L2, ASF1B, G2E3,
CENPL, LEKR1, XRCC6, CCT2, RAD17, MEX3C, ZNF730, RANBP1, TH2LCRR, TYMS, CNTRL, KIF14, TDP1, LRR1, SKA3, NDC1, DEPDC1B, MMS22L, STIL, ZWILCH, CAPRIN1, RACGAP1, AUNIP, TBL2, CENPK,
NUP155, POC1A, CCDC34, SPAG5, POLR2D, TOP2A, KIF15, FANCA, PABPC3, NUF2, KIAA0586, KRABD1, C18orf54, USP1, UBE2C, BUB1, CCDC77, ZNF829, LMNB2, RPL39L, BUB1B, CENPH, DBF4, CBX3, REXO5
